# VSTM2A

Organism: Homo sapiens
Source: miEAA, NPInter mature

microRNAs (14):
hsa-miR-1244, hsa-miR-1253, hsa-miR-148b-3p, hsa-miR-182-3p, hsa-miR-186-3p, hsa-miR-2054, hsa-miR-3159, hsa-miR-3179, hsa-miR-3187-3p, hsa-miR-548c-3p, hsa-miR-548o-3p, hsa-miR-571, hsa-miR-605-5p, hsa-miR-634
